# prolactinoma

Organism: Drosophila melanogaster
Source: Alliance of Genome Resources disease annotations
Evidence codes: IEA electronic annotation

A pituitary adenoma which secretes PROLACTIN, leading to HYPERPROLACTINEMIA. Clinical manifestations include AMENORRHEA; GALACTORRHEA; IMPOTENCE; HEADACHE; visual disturbances; and CEREBROSPINAL FLUID RHINORRHEA.

Associated genes (10):
- Adhr (Adh-related): marker via orthology, IEA based on HPGD (Hsa)
- CG18814 (uncharacterized protein): marker via orthology, IEA based on HPGD (Hsa)
- CG4842 (uncharacterized protein): marker via orthology, IEA based on HPGD (Hsa)
- dpp (decapentaplegic): marker via orthology, IEA based on BMP4 (Hsa), Bmp4 (Rno)
- Egfr (Epidermal growth factor receptor): implicated via orthology, IEA based on EGFR (Hsa)
- Fbp2 (Fat body protein 2): marker via orthology, IEA based on HPGD (Hsa)
- Mnn1 (Menin 1): implicated via orthology, IEA based on Men1 (Mmu)
- Myc (Myc): marker via orthology, IEA based on Myc (Rno)
- Pdh (Photoreceptor dehydrogenase): marker via orthology, IEA based on HPGD (Hsa)
- slbo (slow border cells): marker via orthology, IEA based on CEBPD (Hsa), Cebpd (Rno)

Identifier: DOID:5394
Synonyms: lactotroph adenoma; lactotroph adenomas; Macroprolactinoma; macroprolactinomas; Microprolactinoma; microprolactinomas
Parent terms: is a functioning pituitary adenoma
